Organism: Danio rerio
Source: FishEnrichr library GO Molecular Function 2018
Set type: genes annotated to a Gene Ontology molecular function

Genes (15):
acot11a, acot11b, acot12, acot13, acot16, acot17, acot18, acot19, acot20, acot21, acot22, acot7, acot8, acot9.1, hibch

Gene set: CoA hydrolase activity (GO:0016289)
